Disease: X-linked mental retardation Gustavson type
Species: Rattus norvegicus
Database: Alliance of Genome Resources disease annotations
Description: A syndromic X-linked intellectual disability that is characterized by intrauterine growth retardation, microcephaly, hypotonia, and severe global developmental delay, usually resulting in death in infancy or early childhood that has material basis in hemizygous mutation in the RBMX gene on chromosome Xq26.
Identifier: DOID:0081123
Synonyms: GUST; Gustavson syndrome; Gustavson type of X-linked syndromic intellectual developmental disorder; intellectual developmental disorder with optic atrophy, deafness, and seizures; intellectual developmental disorder, X-linked syndromic, Gustavson type; Mental retardation with optic atrophy, deafness, and seizures
Parent terms: is a syndromic X-linked intellectual disability; is a visual epilepsy; is a optic atrophy; is a Deafness
Evidence codes: IEA electronic annotation

Associated genes (2):
- Rbmx (RNA binding motif protein, X-linked): implicated via orthology, IEA based on RBMX (Hsa)
- Rbmxl1 (Rbmx like 1): implicated via orthology, IEA based on RBMX (Hsa)
